# resistance to phloxine B and hydrogen peroxide

Organism: Schizosaccharomyces pombe
Source: PomBase single-locus phenotype annotations

An increased chemical resistance phenotype observed in the vegetative growth phase of the life cycle in which cells grow in the presence of higher concentrations of phloxine B and hydrogen peroxide than normal.

Genes whose perturbation gives this phenotype (39):
- pef1 (cyclin-dependent protein kinase Pho85/PhoA-like Pef1): pef1delta (deletion, cell viability assay) PMID:34984977
- SPOM_SPNCRNA.189 (ncRNA): SPNCRNA.189delta (deletion, cell growth assay) PMID:34984977
- tor1 (TORC2 serine/threonine protein kinase Tor1): tor1delta (deletion, cell viability assay) PMID:34984977
- SPOM_SPNCRNA.781 (ncRNA): SPNCRNA.781delta (deletion, cell growth assay) PMID:34984977
- mde7 (RNA-binding protein Mde7): mde7delta (deletion, cell growth assay) PMID:34984977
- php5 (CCAAT-binding factor complex histone fold subunit Php5): php5delta (deletion, cell viability assay) PMID:34984977
- rpl3202 (60S ribosomal protein eL32): rpl3202delta (deletion, cell viability assay) PMID:34984977
- SPOM_SPAC23G3.05C (RGS domain-containing family protein): rax1delta (deletion, cell growth assay) PMID:34984977
- cmr2 (AMP binding enzyme): cmr2delta (deletion, cell viability assay) PMID:34984977
- erm1 (metallopeptidase 1): erm1delta (deletion, cell viability assay) PMID:34984977
- tif308 (translation initiation factor eIF3h (p40)): tif308delta (deletion, cell viability assay) PMID:34984977
- tif310 (translation initiation factor eIF3j (p35)): tif310delta (deletion, cell viability assay) PMID:34984977
- kgd1 (alpha-ketoglutarate dehydrogenase): kgd1delta (deletion, cell viability assay) PMID:34984977
- dbl2 (DNA recombination protein Dbl2): dbl2delta (deletion, cell viability assay) PMID:34984977
- bot1 (mitochondrial ribosomal protein subunit S45): bot1delta (deletion, cell viability assay) PMID:34984977
- pka1 (cAMP-dependent protein kinase catalytic subunit Pka1): pka1delta (deletion, cell viability assay) PMID:34984977
- gpd2 (glycerol-3-phosphate dehydrogenase Gpd2): gpd2delta (deletion, cell viability assay) PMID:34984977
- int6 (translation initiation factor): int6delta (deletion, cell viability assay) PMID:34984977
- elp6 (elongator complex subunit Elp6): elp6delta (deletion, cell viability assay) PMID:34984977
- SPOM_SPAC27E2.03C (Obg-like ATPase): ola1delta (deletion, cell viability assay) PMID:34984977
- adh1 (alcohol dehydrogenase Adh1): adh1delta (deletion, cell viability assay) PMID:34984977
- wis1 (mitogen-activated protein kinase kinase Wis1): wis1delta (deletion, cell viability assay) PMID:34984977
- wdr7 (WDR7-like protein): wdr7delta (deletion, cell viability assay) PMID:34984977
- elp3 (elongator complex histone acetyltransferase subunit Elp3): elp3delta (deletion, cell viability assay) PMID:34984977
- pyp1 (protein tyrosine phosphatase Pyp1): pyp1delta (deletion, cell viability assay) PMID:34984977
- par1 (serine/threonine protein phosphatase PP2A regulatory subunit B-56 Par1): par1delta (deletion, cell viability assay) PMID:34984977
- SPOM_SPAC227.17C (uncharacterized protein): rea1delta (deletion, cell viability assay) PMID:34984977
- wdr44 (WD repeat-containing protein): wdr44delta (deletion, cell viability assay) PMID:34984977
- shd1 (Sla1 family protein Shd1): shd1delta (deletion, cell viability assay) PMID:34984977
- SPOM_SPNCRNA.989 (ncRNA): SPNCRNA.989delta (deletion, cell growth assay) PMID:34984977
- elp1 (elongator subunit Iki3): elp1delta (deletion, cell viability assay) PMID:34984977
- rps1502 (40S ribosomal protein uS19): rps1502delta (deletion, cell viability assay) PMID:34984977
- mrpl1 (mitochondrial 54S ribosomal protein uL1m): mrpl1delta (deletion, cell viability assay) PMID:34984977
- ncRNA.1343 (ncRNA): ncRNA-1343delta (deletion, cell viability assay) PMID:34984977
- SPOM_SPAP27G11.12 (uncharacterized protein): hid3delta (deletion, cell viability assay) PMID:34984977
- SPOM_SPNCRNA.778 (ncRNA): SPNCRNA.778delta (deletion, cell growth assay) PMID:34984977
- aut12 (autophagy associated protein Aut12): mon1delta (deletion, cell viability assay) PMID:34984977
- fmp40 (adenylyltransferase): sel0delta (deletion, cell growth assay) PMID:34984977
- moe1 (translation initiation factor eIF3d): moe1delta (deletion, cell viability assay) PMID:34984977

Identifier: FYPO:0009046
Synonyms: resistance to phloxine B and hydrogen peroxide during vegetative growth; resistance to phloxine B and hydrogen peroxide in combination; resistant to phloxine B and hydrogen peroxide
Parent terms: is a increased resistance to chemical during vegetative growth
